Gene list: inner chondrogenic layer of perichondrium
Species: Homo sapiens
Database: Harmonizome dataset TISSUES Text-mining Tissue Protein Expression Evidence Scores
Description: The perichondrium consists of two separate layers: an outer fibrous layer and inner chondrogenic layer. The chondrogenic layer remains undifferentiated and can form chondroblasts or chondrocytes. (BRENDA Tissue and Enzyme Source Ontology, BTO_0005090)
Set type: tissue
Association: protein-tissue associations from automated text-mining of biomedical literature
Measurement: association by text-mining

Genes (228):
SOX9, ACAN, COL2A1, COL10A1, IHH, SOX6, FGFR3, BMP2, SOX5, ZNF219, PTHLH, DTX3, TGFB3, RUNX2, TGFB1, ITGA10, COL11A2, ALPL, ADAMTS7, EXTL2, COL11A2P1, ALPG, ALPP, IGF1, PAX1,
ADAMTS12, HOXA2, BMP7, GDF5, KLF4, SRY, VCAN, TENM4, EWSR1, BGLAP, LOXL4, MIRLET7E, IGFBP3, BMP4, TENM1, XYLT2, THY1, RGS10, CHST2, WRAP73, PTH, FRK, NPR2, SRSF5, RGS2,
FRZB, PDGFB, DEFB104B, XRCC5, RTKN, COMP, KCNB2, NELL1, PTH1R, STAT1, STIM2, RGS7, DLX4, MMP13, PLAGL1, XYLT1, CD34, TRPS1, FN1, SFRP1, NMBR, MIA, GDF11, MGP, HOXD11,
RAPGEF4, MELTF, NOG, FGF1, HOXA4, HAPLN1, RGS5, BMP6, FOSL1, HHEX, MSX2, IVD, FFAR4, LOXL2, JUN, SP7, HOXA13, NR4A3, S100A1, CACNA1H, MATN1, FGFR1, SLC26A2, CRABP1, RARS1,
IGFBP5, INS, CDC6, TGFB2, ITGB1, SDHAF2, HOXA5, IGBP1, SPP1, YWHAQ, B4GALNT1, NFATC2, RAPGEF3, LOXL1, CCN2, CD44, MAPK14, FOXC2, AKT1, MCM8, NPPC, WIF1, ERG, HOXD13, RECK,
CNN1, SHH, MCAM, WNT7A, CRLF1, MAPK11, NDN, FOXO1, FAT1, KLF5, ZFTA, TSHR, ESRRA, TERF1, NMB, SFRP2, ATF2, SPARC, SMAD5, CHPF, ADAMTS5, RGS4, SEC24C, DLX5, PRTG,
SEC24D, MYOD1, SLC20A2, PCNA, ITGA11, OSTF1, ELN, UGDH, ADIG, FOXF2, TNC, MRTFB, BMP3, ANKH, FGF18, ADAM12, BMPR2, IGF1R, RB1CC1, SLC2A6, GDF10, TP53, S100G, FOSL2, ADAM23,
TGFBI, FOXD2, BGN, LTF, ENO2, IBSP, MKI67, DLX6, RB1, SLC2A9, PLVAP, AACS, FANCB, EZR, COL11A1, HOXB2, ECM1, ADAM22, LGALS1, MSX1, PLOD2, DCN, EPHA5, NFKB2, CYGB,
MYOM2, ADAM28, HDLBP, KLRC3, TWIST2, DSPP, WNT1, IDH1, SDC3, LRP5, AIRE, MAPK9, FGFR2, LOX, DPP7, MATN3, DLX1, NANOG, HBA1, ACVR1, HBA2, MDM2, LGALS3, ACP3, ADAM9,
ITGAM, BCHE, RRAS
